Term: small intestine neuroendocrine neoplasm
Species: Homo sapiens
Database: DISEASES (Jensen lab), experiments channel; confidence from 1 to 5
Identifier: DOID:4434
Synonyms: small intestine neuroendocrine tumor
Parent terms: is a intestinal neuroendocrine benign tumor; is a small intestine benign neoplasm

Genes annotated directly (2):
- ELK3 (ETS transcription factor ELK3): confidence 1, TIGA
- LTA4H (leukotriene A4 hydrolase): confidence 1, TIGA
